Organism: Homo sapiens
Source: Harmonizome dataset COMPARTMENTS Text-mining Protein Localization Evidence Scores 2025
Set type: cellular component
Association: protein-cellular component associations from automated text-mining of biomedical literature
Measurement: association by text-mining

Genes (99):
TBKBP1, IRF3, G3BP2, RNF182, RNF166, IRF7, LIMD2, IFNB1, TANK, TBK1, ZCCHC3, SCIMP, MKRN2, RNF170, IKBKE, GBP6, WDFY1, ISG20, MEX3B, RNF128, UBAP2L, DUSP14, RIGI, TRIM26, TLR1,
OAS3, G3BP1, OTUD1, TLR8, TRIM23, ATL1, TRIM38, SRFBP1, TRAF3, OTUD5, TRAF7, IFIT2, IFIH1, PSMB2, LRR1, PDLIM2, TLR3, IFIT3, H2AC1, PSMB1, TRIM3, TRIM29, USP19, POLA1, TRIM27,
TLR7, CDCA5, RBCK1, EIF2AK1, MAPRE2, IFIT1, IFNE, CAPRIN1, WWP2, IFNK, DHX36, GBP5, USP2, USF2, DDX1, IFI44, DDX56, NUTF2, TAB3, TRIM8, MYD88, GBP2, ATF6, OASL, LYN,
TLR2, TRIM31, TICAM1, BCL11B, DDX41, UNC93B1, KIF20A, GBP1, BLNK, POLD1, CDCA8, ZFYVE1, CCNE2, MBTPS1, SARM1, OAS2, TLR10, NFKBIZ, KIF23, MAVS, MX2, TRAF1, IFNA1, CHUK

Set: Interferon regulatory factor 3 complex
An interferon regulatory factor complex that consists of a homodimer of interferon regulatory factor 3. (Gene Ontology, GO_0097072)
Link: http://amigo.geneontology.org/amigo/term/GO:0097072
